Myxococcus xanthus: curated Gene Ontology annotations
Source: UniProt-GOA
Evidence codes: EXP inferred from experiment; IDA direct assay; IMP mutant phenotype; IPI physical interaction; RCA reviewed computational analysis

carotenoid biosynthetic process (biological process, GO:0016117)
- carA2 (zeta-carotene-forming phytoene desaturase): involved in, IDA PMID:17662111
- carC (All-trans-zeta-carotene desaturase): involved in, IDA PMID:17662111

cell gliding (biological process, GO:0071976)
- frzZ (Response regulatory domain-containing protein): involved in, IMP PMID:17581122

ether lipid biosynthetic process (biological process, GO:0008611)
- carF (Plasmanylethanolamine desaturase): involved in, IDA PMID:31604315

regulation of reproductive fruiting body development (biological process, GO:0031155)
- actC (N-acetyltransferase domain-containing protein): involved in, IMP PMID:11359579

regulation of signal transduction (biological process, GO:0009966)
- actC: involved in, IMP PMID:11359579
- actA (Response regulator ActA): involved in, IMP PMID:11359579

regulation of sporulation (biological process, GO:0043937)
- actC: involved in, IMP PMID:11359579
- actA: involved in, IMP PMID:11359579

response to starvation (biological process, GO:0042594)
- sdeK (histidine kinase): involved in, IMP PMID:16045620

ATP binding (molecular function, GO:0005524)
- lon2 (Lon protease 2): enables, RCA PMID:9620272

oxidoreductase activity, acting on the CH-CH group of donors (molecular function, GO:0016627)
- carA2: enables, IDA PMID:17662111
- carC: enables, IDA PMID:17662111

phosphorelay response regulator activity (molecular function, GO:0000156)
- frzZ: enables, IMP PMID:17581122

plasmanylethanolamine desaturase activity (molecular function, GO:0050207)
- carF: enables, IDA PMID:31604315

propionyl-CoA carboxylase activity (molecular function, GO:0004658)
- P81185 (Propionyl-CoA carboxylase alpha chain): enables, EXP PMID:9683657

protein binding (molecular function, GO:0005515)
- carD (CarD-like/TRCF RNAP-interacting domain-containing protein): enables, IPI with UniProtKB:Q50888 PMID:19666574
- carG (Zinc-binding protein): enables, IPI with UniProtKB:Q50887 PMID:19666574

protoporphyrinogen oxidase activity, oxygen as acceptor (molecular function, GO:0004729)
- pgoX (Protoporphyrinogen oxidase): enables, EXP PMID:8621504

serine-type peptidase activity (molecular function, GO:0008236)
- lon2: enables, RCA PMID:9620272

cell outer membrane (cellular component, GO:0009279)
- csgA (C-signal): located in, EXP PMID:12923062
- oar (TonB-dependent transporter Oar): located in, EXP PMID:30911012

cytoplasm (cellular component, GO:0005737)
- pgoX: located in, EXP PMID:17046834

extracellular region (cellular component, GO:0005576)
- csgA: located in, EXP PMID:12923062; located in, EXP PMID:2118510

plasma membrane (cellular component, GO:0005886)
- pgoX: located in, EXP PMID:17046834
